microRNA set: glial cell apoptotic process (GO:0034349)
Species: Mus musculus
Database: miEAA, GO Annotations indirect mature

microRNAs (6):
- mmu-miR-301b-3p
- mmu-miR-335-5p
- mmu-miR-181b-5p
- mmu-miR-706
- mmu-miR-503-5p
- mmu-miR-17-5p
